# PE(P-18:0/24:0)

Organism: Homo sapiens
Source: Harmonizome dataset HMDB Metabolites of Enzymes
Set type: metabolite
Association: protein-metabolite associations by manual literature curation
Measurement: association by literature curation

Genes (30):
- PLD1 (phospholipase D1)
- ATP8A2 (ATPase phospholipid transporting 8A2)
- ATP10B (ATPase phospholipid transporting 10B (putative))
- ATP8B2 (ATPase phospholipid transporting 8B2)
- PLTP (phospholipid transfer protein)
- PLD2 (phospholipase D2)
- NAPEPLD (N-acyl phosphatidylethanolamine phospholipase D)
- ATP8B4 (ATPase phospholipid transporting 8B4 (putative))
- ATP10A (ATPase phospholipid transporting 10A (putative))
- ATP8A1 (ATPase phospholipid transporting 8A1)
- ATP8B3 (ATPase phospholipid transporting 8B3)
- PISD (phosphatidylserine decarboxylase)
- ATP10D (ATPase phospholipid transporting 10D (putative))
- ATP11A (ATPase phospholipid transporting 11A)
- PLD3 (phospholipase D family member 3)
- PLSCR5 (phospholipid scramblase family member 5)
- ATP11B (ATPase phospholipid transporting 11B (putative))
- ATP11C (ATPase phospholipid transporting 11C (ATP11C blood group))
- CEPT1 (choline/ethanolamine phosphotransferase 1)
- PLSCR1 (phospholipid scramblase 1)
- PEBP1 (phosphatidylethanolamine binding protein 1)
- PLSCR4 (phospholipid scramblase 4)
- ATP8B1 (ATPase phospholipid transporting 8B1)
- PLSCR3 (phospholipid scramblase 3)
- ABHD4 (abhydrolase domain containing 4, N-acyl phospholipase B)
- ATP9A (ATPase phospholipid transporting 9A)
- PEBP4 (phosphatidylethanolamine binding protein 4)
- PLSCR2 (phospholipid scramblase 2)
- PLD4 (phospholipase D family member 4)
- SELENOI (selenoprotein I)

Link: http://www.hmdb.ca/metabolites/HMDB11395
